toxic encephalopathy
Homo sapiens, Harmonizome dataset DISEASES Text-mining Gene-Disease Association Evidence Scores

Set type: disease
Association: gene-disease associations from automated text-mining of biomedical literature
Measurement: association by text-mining

Genes (682):
TH, CASP3, ACHE, SOD2, MAOB, CAT, PRNP, BDNF, NGF, PNPLA6, GRIN2B, GPX1, GPX4, GPX5, GRIN2A, BAX, BCHE, SLC18A2, SLC1A2, GLUL, CHAT, SLC6A4, MAP2, DECR1, GFAP,
CHRNA4, JUN, GSR, SYCN, APP, AKT1, SLC1A3, CDK5, HMOX1, CALM3, CALM2, CALM1, MAOA, CREB1, DNAH8, MAPT, PLA2G1B, MAPK8, TNF, NEFH, HTT, IL1B, GRIA1, GSTA2, GSTA4,
GSTA3, GSTA1, PARP1, GDNF, NEFM, GRM5, GSK3B, MGAM, FOS, GRIN2C, TOX, HSPA4, AIF1, CASP9, ERVW-1, DNTT, CALB1, TAT, NDUFB11, GAP43, TPH1, PLA2G2A, PTGS2, SYP, SYN1,
CNR1, CABIN1, SIGLEC11, GRM1, DDIT3, NTF3, APOE, GLS, PDYN, NFE2L2, ABCB1, RBFOX3, ANXA5, GRM7, BCL2L1, TUBA1A, GRIN2D, PLA2G2D, IGKV1-17, CAST, FGF2, MBP, DACH1, TSPO, CA4,
NTF4, AIFM1, CAMK2A, MAPK3, GCDH, GAPDH, GLS2, ALB, TXN, NEFL, PSEN1, DLG4, QPCT, GRM2, ALAD, MAP4, TP53, CORT, PLAT, AHR, CAMK2G, SLC11A2, BACE1, IL6, ADORA1,
NOS1, ACO2, CASP8, ELANE, LTA4H, NGFR, S100B, PLA2G10, TAC1, ADCYAP1, DRD2, TAP1, PI4K2A, MAPK14, SLC31A1, GRIA2, PTPA, ENO2, NQO1, CX3CR1, TARDBP, SLC31A2, AGER, KYAT1, CARD17P,
GRIK1, PVALB, NOS3, EIF2AK3, DPYD, NFKBIA, IGF1, NPR1, CYP2E1, GUCY2C, LRRK2, FXYD7, GCLM, FTH1, VPS41, PLA2G4A, IAPP, NOS2, SIRT1, IL4I1, FTL, TRNAU1AP, DNM2, MAP3K11, FYN,
GCLC, MT3, GNG3, PPIG, FOXRED2, SLC1A6, ADCY2, CCR5, ACBD3, TRPV1, UBE2K, PPARG, TF, GSTP1, SRR, ATXN1, CYP2D6, NPS, XBP1, PON1, CYP3A4, APBB1, CYP2D7, AKAP11, NT5C1A,
TRIM37, DNM1L, GDF5, BCL2, MTOR, ESR1, SLC1A1, TPH2, ALS2, YWHAQ, NPY, CYP2B6, PTN, MMP9, GRIA4, STAT3, APLP2, SLC1A5, ACTB, DPYSL2, IFNA1, POR, SCN8A, LAMTOR2, IDO1,
HDAC9, MEF2D, ATF6, HMOX2, TFRC, MTX3, ACTG1, KAT5, F2, GAD2, DBH, SYNDIG1L, ADORA2A, KCNN4, OR5M13P, ABCC1, SEPTIN5, RYR1, EIF4G2, BECN1, IL2, CNOT2, ABAT, NUDT21, HSP90B1,
ITPR1, GSTM2, C1QTNF5, CDAN1, GRM4, CNTF, ATXN7, KEAP1, MMD, CSF3, HCN2, ALOX5, BSN, LYPLA1, LCMT2, CSRNP1, COX5B, ATF3, APLP1, CCIN, ASRGL1, ATP13A2, RASD2, ITM2B, FASLG,
NUP50P1, NUP50, HDAC3, HSF1, VDAC1, ZNF347, GAD1, SLC22A2, CCL2, H4C6, H4C3, H4C1, H4C5, H4C2, H4C8, H4C9, H4C11, H4C12, H4C15, H4C4, NGB, H4C14, H4C13, CD200R1, H4C16,
SNCA, HTR3A, VPS11, HTR1A, SOD1, SESN2, SNAP23, ITGAM, MATN3, CTSB, LDLR, GRIN1, MYEF2, IL34, SPTAN1, CINP, CLU, ATF4, NOSIP, CRYZ, HOMER1, BNIP3, ATP2C2, CYP2C8, CX3CL1,
CYP4X1, FTMT, NDUFB7, NES, CBS, SCN3A, SLC7A11, KCNN3, CS, GSTM1, PPM1B, XPR1, FOSB, GRM8, SYN2, UBB, COMT, AADAT, CA1, NR3C1, BCL2L11, PLG, UQCR11, VIP, ARC,
MTHFR, PKM, PDXK, ARFIP2, PRDX5, ALPG, ALPP, ALPL, DDAH1, SRC, DES, CALCA, PAPSS1, SST, PENK, HSPA1A, RNF19A, KNG1, BRIX1, MAP2K3, ADNP, MAP3K5, KCNC4, CD200, MAP1B,
L1CAM, PARK7, PPP4C, RPL13A, CARTPT, PRKN, TYR, IL1A, GRIA3, PANX1, RYR3, SIRT2, KCNA1, EN1, FOLH1, SELENOS, NRGN, PPP1R17, RAC1, GRIK4, MRAP, IDE, AFMID, SNAP25, SCIN,
ABCC2, KMO, PHF1, CAMK2B, TGFB1, FRZB, HSD11B2, COX6A2, CLIC1, EMC3, SLC6A2, CRH, OGDH, TNFRSF1A, SQSTM1, GPR6, CXCL12, CYSLTR1, SLC25A11, ATP5F1A, MEST, CASP6, AR, SLC25A10, FUBP3,
SIRT5, TAGLN3, SIRT4, CHRM2, EGR1, POMC, CCL3, CXCL10, SHH, SIRT3, P4HB, BCS1L, SYN3, MGLL, CLDN5, ACYP2, SIRT7, KCNA2, MDK, CYP1A1, HK1, RAC3, SLC6A1, RFC1, JAK2,
ATG7, SNN, MME, TXNRD1, TXN2, SPTA1, SNCB, UBE2S, GPR37, MAP2K1, UCP2, GUCY1B1, GOT2, TRPC7, SPMIP8, NLE1, TRIM11, INS, NME1-NME2, HSP90AA1, ZNF224, PSPN, TRPA1, G6PD, ATP2C1,
NTS, FGF11, MAP1A, PHGDH, RAB3D, APAF1, GADD45A, ODC1, CYP1A2, DBN1, SNX6, HMGB1, GOT1, GRIP1, ALOX12, GAL, PIKFYVE, CDC50A, CXCR4, CASP2, GLB1, SIRT6, DDX21, LRRC7, SLC15A2,
PRMT7, SYNC, ITGA2, NDUFAB1, CABP1, CCL5, MARCHF7, ITPR3, EDA, QPCTL, POU4F1, LOX, CD4, CTRL, HOOK3, TXNL1, P2RX7, PREP, ZFAND2A, SLC8A1, ATXN3, ADAM17, MIR1273D, HGS, SF3B2,
EXOC6, ASIC1, CCK, TTR, FGF1, GRIK5, CP, SNCG, NNMT, UBC, MAP1LC3B, OCIAD2, ADA, DDT, CASP7, CNRIP1, ITPK1, RPS27A, NMNAT1, PDHX, GSTT4, GSTT1, PIMREG, PPARGC1B, SDF4,
DDIT4, MDH2, CTSD, SP1, BLVRB, SCRG1, CA13, ERCC1, MBTPS1, NME2, GPR135, FGF22, STAR, PTGS1, DCX, ODF4, RYR2, FAAH, ATG5, MAPK9, RCAN1, SLA, HOOK2, NOSTRIN, APEH,
CAMK4, TXNIP, HIF1A, H2AX, PPP3CB, LGALS4, GAN, ATP5F1B, ST13, RGS9, UBE2D2, MMP2, CCL4, CYP2C19, ARRB1, ATP7A, HSPB8, DPYSL4, PPP3CA, MLF2, THY1, FARS2, XIAP, AVP, KIF11,
UBE2N, MTX1, SLC36A3, GYPE, UBP1, OGG1, ATP5IF1, RAB3IL1, FOLH1B, MAPK10, UGT1A6, HSPA8, CASP4, ADAM10, RPIA, STAT1, GUSB, HRH3, CALB2, TFAM, RTN4RL2, SLC22A3, FADD, CCND1, GRAMD4,
PPARA, PACSIN2, DUOX1, P2RY2, NR2C1, IREB2, ATP5PO, ATP5MC1, JUND, PSEN2, FXYD1, GPR75, RANBP9, SLC6A6, OR10A4, MARCKS, HSD17B10, SLCO1B3, SPPL2B, TLR4, RAC2, ENO1, ERN1, TET1, DYRK1A,
NME1, IL1RN, REL, GSX1, CAPN2, UBA52, AQP4, THOP1, DUOX2, CTSS, MCF2, IFNA2, SLC30A1, PSMC6, SLC17A7, MXD3, CAMK2N1, GPR18, TREM2, ACP3, LRPAP1, SELENOM, RPS6KB1, PDIA4, ANKS1B,
CAV1, HAND1, PRDX2, MYT1, GSPT2, SLC25A5, TUBB1
